# protein kinase B binding

Organism: Xenopus tropicalis
Source: Gene Ontology annotations
Aspect: molecular function
Evidence codes: IBA biological aspect of ancestor; IEA electronic annotation

Binding to protein kinase B, an intracellular kinase that is important in regulating glucose metabolism.

Genes annotated directly (3):
- appl1 (adaptor protein, phosphotyrosine interacting with PH domain and leucine zipper 1): enables, IBA
- ankrd2 (ankyrin repeat domain 2 (stretch responsive muscle)): enables, IEA
- bcl10 (BCL10, immune signaling adaptor): enables, IBA

Identifier: GO:0043422
Synonyms: Akt binding; PKB binding
Parent terms: is a protein kinase binding
